Organism: Homo sapiens
Source: Human Phenotype Ontology gene annotations

Genes with this phenotype in their diseases (1):
- IPO8 (importin 8): VISS syndrome (OMIM:619472, 1/9)

Phenotype: Malposition of the stomach
Abnormal anatomical location of the stomach. This feature may be due to intestinal malrotation.
Identifier: HP:0100802
Synonyms: Abnormal stomach location; Gastric ectopia; Gastric malposition
Parent terms: is a Abnormal stomach morphology
